# BIOCARTA_PAR1_PATHWAY

Organism: Mus musculus
Source: MSigDB 2026.2.Mm, BioCarta pathways

Thrombin signaling and protease-activated receptors. Thrombin is an extracellular protease that is involved in the clotting of blood and inflammation through its action on platelets and endothelial cells in the vasculature and that plays a role in thrombosis and myocardial infarction. The protease activated receptors PAR1 and PAR4 are cellular targets of thrombin signaling and members of the G-protein coupled receptor gene family. Both of these receptors are cleaved in their N-terminus by thrombin, unmasking a portion of the receptor sequence that acts itself as a tethered peptide ligand that activates the receptor. The tethered ligand that activates PAR1 is SFLLRN and the tethered ligand that activates PAR4 is GYPGQV. Other members of the family include PAR2 which is activated by trypsin rather than thrombin and PAR3 which seems to play a role in the activation of other PARs but does not itself transduce a signal directly. Addition of peptide agonist exogenously in solution can also activate PAR1, PAR2 and PAR4. PAR1 activation may be involved in the dilation of arteries during inflammation through the action of thrombin on endothelial cells and in platelet activation by thrombin during clotting. PAR1 and PAR2 activation cause bronchodilation in airway and may protect against asthma. PAR 4 activation by thrombin activates platelets during clotting and mice lacking PAR4 have impaired clotting and platelets that do not respond to thrombin signaling. The action of thrombin on PAR1 and PAR4 on platelets and endothelial cells may also contribute to vascular permeability and inflammation. Activated PARs appear to couple primarily through Gq-mediated stimulation of inositol phosphate metabolism and intracellular calcium levels to activate platelets. PAR1 and PAR4 also appear to couple to multiple G-proteins and transduce signals through more than one G-protein mediated pathway in some circumstances. Signaling by PAR1 and PAR4 through Galpha12 pathways couples to Rho signaling and changes in cytoskeletal structure and cell shape. Gi activation does not appear necessary for platelet activation by PAR1 or PAR4, and platelet activation by these receptors requires an ADP signal perhaps acting through the platelet-associated purinergic receptor P2Y12. Gi-coupled signaling may play a role in mitogenic PAR signaling in some settings through Map kinase activation. Activation of Rho by PAR1 can induce cellular transformation through a Galpha12 mediated mechanism and sustained rho-dependent phosphorylation of the myosin light chain by PAR1 contributes to cytoskeletal changes and activation of platelets. Since the activation of PARs by protease cleavage is irreversible the primary mechanism for down-regulation of the PAR signaling cascade appears to be internalization and degradation of PAR receptors.

Members (19):
- Adcy1 (adenylate cyclase 1)
- Arhgef1 (Rho guanine nucleotide exchange factor 1)
- F2 (coagulation factor II)
- F2rl2 (coagulation factor II thrombin receptor like 2)
- F2rl3 (F2R like thrombin or trypsin receptor 3)
- Gna12 (guanine nucleotide binding protein, alpha 12)
- Gna13 (guanine nucleotide binding protein, alpha 13)
- Gnaq (guanine nucleotide binding protein, alpha q polypeptide)
- Map3k7 (mitogen-activated protein kinase kinase kinase 7)
- Pik3ca (phosphatidylinositol-4,5-bisphosphate 3-kinase catalytic subunit alpha)
- Pik3cg (phosphatidylinositol-4,5-bisphosphate 3-kinase catalytic subunit gamma)
- Pik3r1 (phosphoinositide-3-kinase regulatory subunit 1)
- Plcb1 (phospholipase C, beta 1)
- Ppp1r12b (protein phosphatase 1, regulatory subunit 12B)
- Prkca (protein kinase C, alpha)
- Prkcb (protein kinase C, beta)
- Ptk2b (PTK2 protein tyrosine kinase 2 beta)
- Rhoa (ras homolog family member A)
- Rock1 (Rho-associated coiled-coil containing protein kinase 1)
